Organism: Bos taurus
Source: Gene Ontology annotations
Aspect: biological process
Evidence codes: IBA biological aspect of ancestor; IEA electronic annotation; ISS sequence or structural similarity

Genes annotated directly (4):
- C1D (C1D nuclear receptor corepressor): involved in, IBA
- EIF6 (eukaryotic translation initiation factor 6): involved in, IBA
- MAK16 (MAK16 homolog): involved in, IBA
- NOL9 (nucleolar protein 9): involved in, ISS

Genes annotated directly: involved in, IEA (5):
- BOP1 (BOP1 ribosomal biogenesis factor)
- EXOSC10 (exosome component 10)
- EXOSC4 (exosome component 4)
- MPHOSPH6 (M-phase phosphoprotein 6)
- MTREX (Mtr4 exosome RNA helicase)

Further genes annotated to more specific terms (25):
- KRI1 (KRI1 homolog)
- RPF1 (ribosome production factor 1 homolog)
- RRP15 (ribosomal RNA processing 15 homolog)
- FCF1 (FCF1 rRNA-processing protein)
- EXOSC9 (exosome component 9)
- RPP40 (ribonuclease P/MRP subunit p40)
- NSA2 (NSA2 ribosome biogenesis factor)
- POP1 (POP1 homolog, ribonuclease P/MRP subunit)
- E1BFX3
- URB1 (URB1 ribosome biogenesis homolog)
- EXOSC3 (exosome component 3)
- RCL1 (RNA terminal phosphate cyclase like 1)
- WDR12 (WD repeat domain 12)
- ERI3 (ERI1 exoribonuclease family member 3)
- FTSJ3 (FtsJ RNA 2'-O-methyltransferase 3)
- PES1 (pescadillo ribosomal biogenesis factor 1)
- EXOSC8 (exosome component 8)
- A0A3Q1LZ14
- RPS21 (ribosomal protein S21)
- RRS1 (ribosome biogenesis regulator 1 homolog)
- RPL37 (ribosomal protein L37)
- ERI2 (ERI1 exoribonuclease family member 2)
- EXOSC2 (exosome component 2)
- F1MUM6
- ABT1 (activator of basal transcription 1)

GO term: maturation of 5.8S rRNA
Any process involved in the maturation of a precursor 5.8S ribosomal RNA (rRNA) molecule into a mature 5.8S rRNA molecule.
Identifier: GO:0000460
Parent terms: is a rRNA processing
Child terms with annotated genes: maturation of 5.8S rRNA from tricistronic rRNA transcript (SSU-rRNA, 5.8S rRNA, LSU-rRNA) (28)
